Organism: Mus musculus (genes given as human orthologs)
Source: Harmonizome dataset ENCODE Histone Modification Site Profiles
Set type: histone modification site profile
Association: gene-histone modification site profile associations by modification of histone near gene in cell line
Measurement: histone DNA-binding by ChIP-seq

Genes (2813):
PRR14, ENOPH1, CCDC40, MOCS3, RGMB, CEP170, UTP3, CGGBP1, SNAPC4, TUT4, PRPF31, SLC6A6, MIR103A2, MVB12B, OTUD5, MTOR, ZNF628, MRPS30, HS2ST1, CCDC85B, FNDC3B, WDR83, MKLN1, TMEM63B, DNTTIP1,
PPP3CA, PIM3, ANKS1A, ISCA1, ZBTB34, ATF1, SNORD70, NFYA, PTTG1, ZNF703, PRKAB1, SERINC3, SLC43A3, ELOVL5, UBE2B, NDUFS1, YPEL3, FHIP2A, EMC8, MRPL55, TMEM223, MYOM1, NPAT, CRIPT, ADRM1,
G3BP2, PLEKHM3, SART1, TYSND1, SSBP1, COPA, CRLS1, ANAPC11, NAA15, CREBZF, ZZEF1, TBCEL, E4F1, SMG5, PCGF3, SNORD111, USP16, CCDC6, PCCA, TM9SF4, CCDC146, RIPK1, UBTD1, RPS17, RPS15A,
IMPA1, VPS4A, PIAS4, GNAQ, AKT3, TRAPPC6B, DHX57, FBXO3, MIIP, DAZAP2, CPSF7, XPO1, MGA, RBM15, COX7A2, ACAP3, TULP4, HECTD4, SETD1A, PDE12, YTHDC1, SESTD1, RUNDC1, GIT1, CCM2L,
ST7L, WDR37, ENO1, THUMPD2, ATP5MC2, MIR18A, IRF2BP2, DRAP1, CNOT9, AJUBA, ITSN1, HMBS, CARM1, SP2, TSTD2, TIMM44, NACC1, SMCHD1, EP300, NELFB, MARK4, TBCA, CERK, LYSET, ARHGAP1,
TBL1X, FXR1, PHF2, FOXA3, TSR2, SRRT, PCNA, PDAP1, VEZF1, MON1A, ZBTB2, WDR77, TEX261, RAB40C, BRD4, AQR, CHCHD2, POP1, ZNFX1, NAXE, LAMTOR5, CDC73, RAB3GAP2, HPS3, PI4KA,
PRR12, SUB1, STIP1, GLT8D1, UBE2Z, ARID5A, VTI1A, UNC119B, MTMR2, CNOT2, POLK, RAD23B, GOLGA3, FBXO45, DPY19L1, PPP1CA, OXCT1, DNAJB7, RAPH1, ZNF410, DCTN1, TBC1D20, NPR2, RASSF8, KAT2A,
PPARGC1B, STX17, ABCA1, GAN, CMIP, IFT20, ADHFE1, CLN5, SWI5, C2CD2L, NFKBIL1, EIF4B, ZER1, RABGAP1, MAU2, RSRC2, PJA2, GMCL1, MRPL30, ZCCHC7, STX6, EI24, SARNP, SNORA2C, ZNF451,
PREB, SMARCA5, LETM1, NUP188, ASCC1, MLEC, AP3D1, PTEN, RBM3, TBC1D10A, ZNF560, HMGCL, SNORD2, NIT1, FAT1, DEDD, PMPCB, DNAJC13, EPHB3, MIR30B, KIF5B, PDZD8, UBQLN4, MAIP1, NDUFS7,
RP9, CRYZL1, UBXN7, TPM4, PPP1R8, YWHAB, STIMATE, SEM1, TUBGCP4, MED15, MAPK6, FGD5, SYAP1, EXOC4, AMFR, XPNPEP1, WBP4, PAK2, CCDC8, OPHN1, PHF13, SLC30A9, PRDX1, PIN1, GALNT2,
MID2, CTDP1, NFKBIB, DNAJB12, SMARCE1, THAP3, UBE2D4, LRRC8C, RANGAP1, SNORD58B, LRRC59, USP24, TMBIM6, VPS41, MSRB3, MARCHF6, STX5, MAPK14, PRPF39, MRPL15, ALG2, NPEPPS, TMEM60, MIR148B, PPP4R3A,
PTPRA, SEC22B, ZBED6, EIF4EBP3, ENTR1, MRPS18C, FBXO33, KDM3B, KLHL3, WDR27, ATP1B1, STKLD1, CCNG2, ATP2A2, PRPF19, KIF15, NFAT5, SPCS2, CHPT1, SNORD19, AIFM2, OSBPL1A, MEF2A, B3GNT2, MTMR14,
KDM5A, FAM185A, PNN, KLHL5, AP2A1, MLXIP, UBALD1, LRTOMT, PABPC1, PLEKHM2, GABARAPL1, LAMP1, FAS, EIF4G1, DYRK1B, SCARNA10, ALG13, FAM120AOS, RNF217, MAP2K4, SEC24D, CDADC1, PRKAR1A, RCC1, RPS20,
PSMB7, KRCC1, PCDHGC4, TTC17, SNORD15B, TUBGCP5, TBC1D10B, AGGF1, SCAP, RABEP1, TRIM47, FAM193B, CAB39, INTS12, ZNF771, ZMYND11, ITPRIPL2, TAF7, OSBPL8, E2F7, ILKAP, SCMH1, PARG, SDC3, NAP1L1,
OAZ1, PPP6R3, EME1, PHETA1, ANKMY2, SNX6, WDR76, OARD1, MRPS35, CALM2, SNORA41, SLC45A4, PSMD11, CCNT1, RNF111, C2orf68, RBM15B, ANKRD52, UBR3, WDR53, COG4, PARVA, CAMK2N1, EDC3, LAMP2,
UBR5, CEP83, ZNF689, RAB7A, HACD3, BIRC6, COX7A2L, H2BC4, RAC1, TFG, PHF3, PGAM5, INVS, RHOA, CRBN, COX11, ZNRF1, SUSD6, COG8, PDIA6, MON2, ATXN1L, PHC3, ZBTB46, SNRPD1,
RCSD1, MFGE8, EDC4, POLR3B, HSDL1, PLCL2, PCID2, NDST2, HNRNPK, SNX30, MBD2, RBM45, ITGA5, ZNF106, SCYL3, TDP2, OXSR1, MIR17HG, ROCK1, SMC5, GTF2H4, PALM2AKAP2, ARL8A, FAM193A, MAPK8IP3,
ZNF394, TMED10, ARIH2, UTP11, PUM1, NECAP2, SLC25A16, GATAD2B, EPHA2, PI4K2B, EPM2AIP1, STK24, NPLOC4, C6orf136, XPOT, WDR48, MEX3C, SLCO5A1, SIK3, GSTCD, B4GALT5, CDIP1, FOXJ2, MYH9, TMEM87A,
MVP, PSKH1, SELENOF, ACAD10, CMAS, CC2D2A, AP3S1, MOV10, GTF2B, ARF3, MRPL47, HIGD1A, PTGIR, BUD31, CACHD1, MCUR1, URM1, CHMP2B, PCDHGA12, CCT5, COX7B, NOP9, CPSF1, FKBP4, CUL2,
RNF44, HACD2, PACSIN2, TOMM20, SARAF, IGIP, SLC35A5, MED13L, SPATA1, P2RY1, ZNF622, ARFGAP1, MDH2, ACVRL1, DBF4, DLD, HNRNPA3, PYGO1, EXOC6B, WASL, MTCH1, IFFO1, MLLT1, SRFBP1, MCRIP1,
DCUN1D1, MRPS21, ZSCAN25, LATS2, ATXN2, NUDT21, PHLDA3, RIBC1, CSPP1, H4C6, REEP3, ARID1A, ATP6V1G2, GATC, PIP5K1A, UBAC2, IL17RD, DGKD, UBFD1, OSBPL11, VTA1, ELL, SSBP3, RBM6, RPRD1B,
SRSF11, PARD3B, TAB3, TOR1A, ORMDL3, SNHG6, TRIM44, YRDC, EIF2AK3, ZNF281, MAPRE1, DPM3, STAT3, FZD4, EVL, TMEM168, ATAD5, B3GALT6, SAMD4A, PPP1CC, PPIL2, CAPN2, GALNT11, MRTFB, HNRNPUL1,
LAMA5, HELZ2, COX8A, GTF3C4, ESRRA, CRAMP1, SNORA3A, SLC35B4, GYPC, HSPBAP1, PIGF, HAPSTR1, NAA25, SLC35F6, BTG1, NKIRAS2, RMND5B, CTNNB1, AKIRIN1, RTRAF, MIR19A, SH3BP5L, PAN3, SIPA1L3, PRRC2B,
NUMB, TATDN2, MACROD2, ACAA1, ZNF652, SERPINI1, SMG1, SNORA2B, YOD1, C1QBP, PRKX, ANKFY1, UPF2, NPTN, RAMAC, ARMC8, PPP1R3F, TRAPPC10, CCT6A, CCL25, PRPF38B, GDI1, SLC25A26, MRPL38, STARD5,
PCYT2, CLSTN1, AFG1L, TRAPPC8, MTDH, FASTKD5, DAG1, BICRA, PCMTD2, HPS5, ZEB1, TMPPE, FBRSL1, TATDN1, PHOSPHO2, PCBD2, MAML1, ZNF579, ASH1L, GID8, HIF1A, ASPSCR1, UTRN, NES, TAGLN2,
ZBTB38, ZCCHC8, DLGAP4, ERGIC1, JCAD, ATG101, DYNC1H1, ALYREF, RASGRF2, APLP2, ZRANB1, RAN, VEZT, KHDC4, FASTKD4, CPEB3, WDR26, WWTR1, PEX14, WDR25, H2AC6, KDM2A, PWWP2A, COPB2, ZNF408,
CCDC71, CS, SRL, GPS1, CISD1, GOLGB1, AP1AR, TENT4B, MDM4, ANXA6, TRIM39, KIF2A, MSRB2, AKR7A2, KMT2E, TAF5L, LIFR, SFT2D3, BLOC1S4, REEP1, XPO7, RBM34, DNMT3A, NKX2-5, TLK2,
PRKD3, ARFGAP3, CCDC51, SHOC2, TGFBR1, ZNF672, PPP4R1, RAB14, MTARC2, ATF7, POM121, CD274, MTPAP, NUP205, SIRT7, PSMD2, STRN3, CCNJ, MBD1, CDC42EP3, NDUFB7, ANKRD44, VANGL2, ZNF383, NBN,
VCPIP1, ABI1, NARF, TMC7, SNX13, FBXO38, GKAP1, ESS2, C6orf89, PPTC7, GSTZ1, RAD54L2, AP3B1, PCSK7, MICU3, PSPH, EMC3, HNRNPA0, WDR43, CYB5D2, TRPC1, RRAGC, TRPC4AP, TXNDC17, DDI2,
TMEM185B, CPNE1, ZSWIM6, MSL2, HTR2B, DYNC2I1, PFN1, RASSF3, MAN1A1, PDIA4, TBCCD1, HDAC1, MIR1306, PEDS1, FECH, STARD8, ARHGEF5, ODF2, PLA2G4E, SMAP2, SURF1, GALNT1, CDS2, UBE2V2, ZNF518A,
COPZ1, CLIC5, SSR2, COX10, SNORD87, UBALD2, SNRPF, TOMM7, PIK3R1, SPRTN, PECAM1, ZKSCAN8, AAK1, ZNF780A, ETNK1, MASTL, NOP16, MIR30D, CAMLG, TJP1, WRNIP1, SUGCT, TIMM9, RBM12, SNORD68,
DDX6, ZC3H4, WSB2, TRRAP, CDC42BPA, LRRTM2, RPL35, ARPP19, YTHDF2, NPC1, AMBRA1, BYSL, CBX2, ARL4A, HNRNPU, PKNOX1, UBE2D3, MTMR3, KLHL9, MARF1, STAT6, PPARD, SETD5, KBTBD7, PPP2CB,
RNF31, CNOT1, RDH11, PDE3A, ARCN1, BBIP1, CMTM4, MNAT1, FAM76A, FXR2, NACA, ZNF236, SSU72, HEATR5A, MRTO4, TGFBR3, RPP30, C9orf72, ATP13A3, UBA2, SNORA47, CSDE1, MOB4, CHMP4B, RASIP1,
CORIN, EEFSEC, CNOT6L, THOC7, RTF1, SLC25A4, EEF1B2, MED17, ZBTB1, EDEM1, UNKL, RGP1, DENND5B, RAD17, PPM1G, GABPB1, SLMAP, KCNK3, MYO18A, RRBP1, C1orf52, FBXL3, DNAJC14, TNRC6C, YBEY,
RPS6KA4, PMPCA, FAM32A, SRGAP2, ACADSB, CUX1, SDF4, RBL2, FIBP, SHANK3, FAM13A, RAB35, ZNF319, ACTN2, ZCRB1, BRWD1, SNRPD3, SNRK, USP47, DENND5A, POLD1, FBXL17, GGA3, LYPLA1, ATP5MK,
ZBTB44, PCGF5, STAT2, H3-5, TAB2, DNAJC11, INPP5K, IPO8, BIK, AK4, RB1CC1, SMC1A, OAZ2, RNF115, ALKBH5, KBTBD4, KDELR2, DHX33, CWF19L1, ITM2B, ANKH, TMEM234, CERT1, GLB1, SFPQ,
ICAM2, ADAM9, ZCCHC4, MORC3, CSNK2B, ANXA3, KLHL17, CAMSAP1, PPP1R7, NAA20, IPPK, ROCK2, FAM3C, GEN1, RFX7, IER5, ATP6V1H, CD300LG, YTHDF1, ATXN7, NFIC, SUGP1, RHBDD1, ITCH, N4BP1,
HELQ, EMC7, LPIN2, PDE7A, ULK1, TAB1, EFR3A, PTPRG, EIF4EBP2, C5orf22, PMM2, SNORA5C, GPR21, FANCD2, SNIP1, BET1, SNX16, PAFAH1B2, PHB1, LRPPRC, TPP1, SSR3, SMCR8, PARD3, PSMD5,
PASK, DDX3X, PTMA, EP400, GDE1, BPTF, HNRNPA2B1, SENP2, RNF34, GAPVD1, ZBTB10, SUCLA2, TCP1, BRD8, NHERF2, TRPC2, FOXO3, PDGFB, RNF214, TMEM179B, DOLK, ABCD1, ARL6IP6, KLF3, HSPA12B,
MOSPD3, HNRNPM, CNKSR3, SZRD1, ETV6, STRN4, CCM2, UQCRFS1, PELP1, RAB8B, MIOS, COPS5, RHOB, IREB2, MN1, RTP4, PLBD2, MIR181C, TLE5, HYCC2, RASA2, ARAP2, IER5L, JUN, KCTD10,
CLK2, OPA1, TLR4, CDC37, RPL19, SFSWAP, RPL23, ISG20L2, LUC7L3, WDR81, CPED1, NAE1, DCAF8, STK38L, CDIPT, PHIP, FAM43A, EMC1, AKR1E2, PABPC4, TBC1D9B, FBXO8, CFDP1, ANXA11, UBE2F,
NCOA1, ACTR1A, TGFBR2, THRSP, AP2A2, CDK16, RDH14, KIAA0586, ATF2, VWA5A, TOMM5, SNHG3, MFSD6, RAB2A, PGS1, PLCD1, SNU13, GOLGA2, TUBA1A, CLK1, TRA2A, MTREX, HERC1, SLC23A2, CCNK,
SYT7, SLC44A1, MTF1, TET3, EIF2D, HYAL2, ZFP36L2, ZSWIM8, GLRX3, SLC25A3, ACTG1, CCDC186, TMEM161A, MYL12B, NSD3, CSNK2A2, VKORC1L1, ARPC5L, SHLD2, HSPA13, CELF1, NCBP1, SMC6, COX6B1, UNC45A,
PBXIP1, KDM4B, MTMR4, MIER2, MANBAL, DEGS1, BTBD1, KLC1, YIPF3, TAF3, ANAPC4, ANXA1, DNAJB6, FNDC3A, CACNA1D, HNRNPDL, ZBTB33, GAS1, BACE1, MRPL35, DOK4, ZDHHC8, TERF1, KIF3B, YES1,
CARD19, MYCBP2, BFAR, NOP58, CAPZA1, PPP2R2D, ARMC1, CIBAR1, SHCBP1, CBX6, ACBD4, SHB, DNAJC5, YBX1, DLAT, AFDN, DNAL4, SNORD66, SNORD71, TRMT1, BLTP2, UTP4, MAGOHB, EXTL2, FAM117B,
CEP120, ZFYVE16, TBC1D16, SLC25A29, HNRNPR, ZC3H12C, FAAP24, SYNPO2L, SNORD17, PIGK, PPP6R1, BMAL1, TNPO1, DNAJC3, RANBP3, TBPL1, EIF3M, IQGAP1, USB1, PSMA7, CREBBP, SEC24B, CAND1, ABI3, RMND5A,
FAM168A, ANP32B, TERF2, ILRUN, PPME1, YPEL2, CDC34, GYG1, CEP89, PABPN1, KLHL10, WTAP, PHLPP1, ZNF292, HERPUD1, IQCB1, SCARF1, CDAN1, ZFP62, TIAL1, RMDN2, VIRMA, RBM41, KDSR, MKRN1,
TMED2, EXOC8, MFAP1, ZNF655, TXNIP, CNOT11, TBC1D1, CYC1, TMEM50A, DLG1, METTL16, TTLL11, GLO1, EIF3H, RAB28, XRN1, SLC66A1, TSC22D2, NCKAP1, IRF2BPL, DHRS3, GMPS, GNA13, ATP5MC3, ARL5A,
NCSTN, BTBD3, SUMO1, SLC35B2, SLC25A20, KLC4, LSG1, BNIP3, PSMD3, GLE1, NPM3, UBOX5, SBNO1, RILPL2, RAB22A, FAM120C, COQ2, DENND4B, HCFC2, CWC15, EPG5, FNBP1, OTULIN, UBXN2A, KANSL3,
ANAPC7, RAB11FIP3, PPP1R18, AGRN, LSM5, NT5C3A, GATA2, ZNF664, OGT, CRIM1, LRRC40, SLC25A40, TRUB1, RBBP9, EHBP1L1, BAHCC1, MIR26B, VAC14, NUDC, APBB2, STOX2, TFPT, ASCC2, NDUFS3, FRS2,
FRMD8, CLINT1, ZSCAN29, SESN2, CTTNBP2NL, GNGT2, MED29, RCOR1, STYX, PICALM, USO1, CHD6, NUP93, OSTM1, BET1L, ZGPAT, NOL9, VCF1, WDR75, FAM168B, C2CD3, RNPEPL1, AKR1A1, FHIP1A, LRWD1,
MSANTD2, PCF11, SND1, CPEB4, SRPK2, GPBP1, PPP1R14C, PPP1R21, ZNF507, C12orf71, ZNF740, GOLPH3, MACROH2A1, TCP11L2, VPS13D, SUPT5H, MAPK1IP1L, MLX, CDV3, OGA, KHSRP, NDUFB6, PPM1N, NAA30, SBNO2,
DHX36, CLEC1A, KANSL2, MPRIP, CDK7, SDCBP, PSMB4, TJP2, SNX18, RUSC2, NCOA3, EXT2, RPS14, ATP11C, RELA, RIOX1, NIF3L1, SEC22C, ZC3H15, MMS19, AMOTL2, TTI1, MSL1, PCDH1, FBXW8,
IER3IP1, ZNF878, TAOK2, COPB1, RFXAP, PCDHGA2, POMGNT1, ERBB2, INPPL1, LIN52, PAFAH1B1, PIGC, SLC4A1AP, FAM222B, ZNF280B, ATP6V1C1, USP39, EIF3G, ZNF148, RNF169, SPRY4, SERINC1, TMEM50B, MICOS10, IPO7,
RNF216, RASAL2, CWC22, INCENP, RSBN1L, STXBP3, SNX19, ETS2, SNAPC3, TCF4, ELOB, GIT2, SNTA1, PRKAB2, STAT5B, TSPYL5, ARL4D, METTL6, CCDC80, PCBP1, FCF1, DIDO1, DMAC1, ATXN7L1, TMEM182,
HNRNPLL, UGCG, NUS1, NCOA5, SHROOM4, EAF1, TRAF7, PTPN11, RSU1, TTC13, CLTA, PRMT1, SNX25, MED10, RAB1B, SRP9, SETD2, COX5A, INTS7, RAPGEF2, TRAF6, SNRNP70, NOM1, JMJD1C, ITM2C,
FBXW5, DOHH, GMFB, MIR582, RNF138, CTNNA1, SLC35C1, PIP4K2B, BRD3, RAE1, TSPAN4, ALKBH4, PSMB3, PSMB1, ZNF266, NRBF2, MTX2, ERI3, ACBD6, MPLKIP, SNHG7, ARFRP1, RGL2, CDK12, RICTOR,
CSNK1G3, PSME2, GOLGA7, SERBP1, PSMC3, TMEM131, STK11, SGK3, C6orf47, ASTE1, ATP5F1A, POLR2L, ATG12, FNIP1, CHD7, ZBTB4, MED19, TLK1, WDR20, SPCS1, OGFOD1, SDHB, RPS4X, TRIP12, HJV,
CYP4B1, ING2, ZNF276, RBX1, TRA2B, CGNL1, ARPC1B, SNORA21, MIRLET7D, SCAF4, SYNPO2, ST3GAL5, ANKRD13C, ANKZF1, CCDC92, HIGD2A, ZNF768, PTGES3L, MIR27A, TUBG1, FAM161B, ARID1B, FABP3, RNPS1, RCL1,
ATM, DCTN2, MICALL1, SERF2, CLTC, GNG5, POMGNT2, RAB5B, ARHGEF18, ACADS, FOXK2, CDC42BPB, ELOA, RPL27A, CDK19, FBXO22, TNNT2, MCCC1, PPIL3, SPIN1, BTG3, SRM, MAP3K10, DNAJB11, PCDHGC5,
XPR1, ARF6, RNU12, GNB4, MICU2, TNFAIP1, WDR5, ELAVL1, RREB1, ABLIM2, RNF114, DNLZ, PDRG1, RUBCN, DYNLRB1, MAP3K2, HSPA5, TMSB4X, PGD, DCTN4, HPS6, DYRK1A, MLLT6, IRF2, PSMD14,
SSBP2, CCDC85C, RABL6, RIDA, FOXC1, LSM12, MUL1, CNST, ARHGEF3, FLAD1, CEBPG, FMNL1, CFAP97, KLF16, NOSIP, DEK, OSTF1, COL4A1, DVL2, TRMT2A, WDFY3, IGF2R, SOD1, ARV1, ACOX1,
PSEN2, AUTS2, RNF141, SMARCD1, SRP14, SLAIN2, GCC1, IFT81, GOPC, PDS5A, THYN1, TBC1D4, ARGLU1, PRDM4, ANP32E, YAP1, RBM39, TTI2, ALAS1, TLE3, MIR490, ACTMAP, ZBTB8A, MACO1, PKIA,
VEGFB, TMA7, SOX13, BRD7, ST3GAL6, C3orf38, ADNP, PHF21A, PCDHGC3, MORN2, EHD2, BRAP, EPS15, RNF121, ZKSCAN3, NDST1, MED20, CNOT3, ITGB1, ZNF384, POC5, SRSF4, FBXO11, KPNA6, SCRIB,
MADD, FBXO32, PRDM2, C5orf24, DHX15, POT1, ATG9A, COPS8, MED25, CWF19L2, SMDT1, HRAS, LAMTOR1, LRRC46, DDX24, FNBP1L, DRG2, TOMM70, PIGX, SS18L1, ATP5F1E, PPFIA1, NUCLEOLIN, GIMAP8, LRRC28,
PDPR, RAD21, SETD3, PRPF40A, PROSER1, DENR, PDCD7, SLC20A2, C8G, FBXW2, CDC37L1, PAF1, C8orf76, TWSG1, STAT1, PPHLN1, VDAC2, DYNC1LI2, HDAC4, CSRNP2, ZNF346, CHUK, LANCL1, DNAJC19, INO80D,
JUND, HDGFL2, CHTOP, VPS39, UQCR11, MED22, MR1, POLR2D, XRRA1, EHBP1, KCTD3, SNRPB2, SRPK1, UBE2L3, ZFTA, METAP1, PPIE, PANK3, ELK4, EXOC2, STX7, TAPT1, ZFX, FBXL12, ERGIC2,
MRPS7, NRAS, CCNL1, GPRASP1, AKAP11, HRC, PHF10, TRIM56, STRADB, GLS, WIPF1, SNAP47, ACAD11, POPDC1, RECQL, PEX3, RBBP6, DGCR8, INTS14, ARHGDIA, JMY, DDX31, TRIB2, COL4A2, MEGF9,
MRPL20, NDUFB9, SUZ12, PYCR2, FBXO28, LZTFL1, RPS10, COQ6, SMO, CAMSAP2, PLEKHJ1, ELP3, OGFRL1, ZBTB26, TANC2, FBXW9, ABHD5, ATG5, GPAA1, CETN3, MIR23A, AGAP1, MOB2, HIF1AN, ATMIN,
MIR20A, KAT6A, GMEB2, MRPS2, NIP7, KLHL12, SNAPC5, SEMA6A, TRAF2, STRN, FIG4, TKT, NDUFB4, PREP, KDM1A, MCMBP, PPP2R5E, ORC3, UHRF2, TANC1, DVL3, ACTR8, TMEM242, COG3, CUL3,
SPATS2L, TSEN15, LRP6, SPRY2, AP4S1, SH3TC1, POLB, MFAP3, PTP4A2, OSTC, GET3, BRF1, LEO1, LMF2, BOLA3, NHLRC3, MRPL10, SEC62, MED26, SIN3B, AGFG2, VTI1B, CD164, DROSHA, ZFP64,
CTNNBIP1, UBQLN2, TRIM28, UBA3, WASHC1, ZFHX3, KIDINS220, TRIM11, DDX39A, GTPBP1, ZNF839, TDG, CENPB, RBBP7, PBRM1, PLPP3, H2AX, NATD1, ELF1, DNAJB14, MINDY1, DHX9, CBX8, PLIN2, APH1A,
UBE2J2, ATP6V1E1, CEP85L, ZBED3, DGKZ, WAPL, NR3C1, RWDD1, PXK, FBL, MRPL14, CBX3, TARS1, AEBP2, FLNB, KLF6, SGCB, SMIM19, NRF1, KIAA2013, ZNF592, TCF12, DDX46, KTN1, CBL,
MTFR1L, CCDC93, EIF3F, EFTUD2, UBQLN1, ANKRD13A, COIL, EXTL3, KDELR1, ATP5F1D, RNF40, RPN1, COX6A1, RPL38, SSPN, MFRP, CSTF2T, GALNT15, MIS18BP1, USP15, ZNF91, ITPRIP, POLR2C, SOS2, SAP18,
RPL7A, MIRLET7G, AGPAT3, KRI1, TAF15, YKT6, FBXO36, MARCHF7, TM9SF1, PDCD11, ZNF565, BCR, GANC, ZDHHC6, MOAP1, ATAD3A, PSEN1, PDS5B, SEPTIN4, TCERG1, WNK1, TRIP10, PSMD13, PPM1B, SRRM2,
ARPC1A, TAS1R1, YIPF5, KLHL6, TAOK1, GLUD1, GPATCH8, ITPA, PRR14L, ACVR2B, CALR, ZBTB18, SUV39H1, NT5C3B, DYNLT3, NRIP1, CHTF8, ZSCAN2, PHLPP2, H2AZ2, INTS6L, SNORA17A, SUMO2, RBBP5, MFSD11,
SLC25A25, OSBP, ATG3, GSKIP, MTNAP1, KIAA1143, ENAH, ZBTB45, MALSU1, ATG2B, SLC25A17, UBL5, RALY, MIEF1, ZXDC, ATG13, ARHGAP21, P4HB, IFIT1, ZFP36, TFDP1, TDP1, CRY1, UBE2N, AHSA2P,
DNAJC8, TRAM1, TPRG1L, AUH, FER, MYO1D, SDHAF2, FBXL20, LPP, MIMS2, PSMD12, DNAAF19, FLCN, ARFGEF1, RAF1, CCDC50, PEX11B, NDUFV3, CUL4A, ZYG11A, MIR17, ACTR3, CDKN1B, MTRF1L, PEX6,
RPL5, RER1, CREG1, NAXD, ARID4B, NXF1, CCDC43, AMD1P2, DHRS1, YEATS2, ELP1, NECTIN3, ATPSCKMT, TRAK1, SH3GL1, RANBP1, GNB1, HARBI1, ARMCX5, PDPK1, ZBTB41, PPP3CB, CDC123, KATNBL1, GTF2H1,
TRMT11, USP54, NPM1, AKAP10, KHNYN, BAG5, MRPL3, MLLT11, IFITM5, FAM120A, CMTM6, MEMO1, WHR1, VDAC3, PPIG, PLEKHA3, EMC6, WASF2, ZCCHC10, CAT, ACOT13, S100A16, PAPSS1, POLR2M, PLAG1,
EDEM3, CCDC86, TOPORS, DICER1, UBE2W, HP1BP3, UBAC1, GLMP, MFF, MRRF, ACTN1, GRAMD1B, IFT140, TSLIG3B, GBA2, ARHGAP23, GARRE1, RPS6KB1, PARP10, FYTTD1, ZNF770, GPR183, IP6K2, HNRNPD, SRSF1,
VPS33A, TYW5, PAIP1, AFG2B, RPL13, NECAP1, MOSMO, ATP2B1, CNN2, TSC1, HBS1L, DPM1, ACVR1, DPAGT1, SLC15A4, ERRFI1, MAPKAPK5, PTPN23, SRSF3, ZHX1, PSMD4, ACOT7, TRAPPC3, MARCHF5, TP53,
LRRC58, ZBTB17, SNORD15A, SMAP1, RIN2, RBM26, RALA, RIC1, CCT8, SS18L2, RHBDL1, ATG4B, JMJD4, CYTH2, ARL6IP4, ARK2N, DAAM1, BNIP2, MKNK1, BMPR2, TRAK2, FBXL5, NAB1, ITSN2, LSM10,
ARHGEF11, SLC30A1, FXYD6, BORA, SNRPA, EBAG9, ATP5MG, BRMS1, SNX24, ME1, BMP6, TRMT61B, IKZF5, MED28, ZNF358, GGNBP2, TMCC3, RBCK1, FAM174C, CPEB2, MED13, UBA52, GRB2, SPRED1, SGMS1,
CAPZB, SYMPK, GCSH, SF3A2, NR2F6, BLOC1S6, TM9SF2, DSG2, ZDHHC21, UBE2Q1, MIR92A1, TMEM129, SUPT7L, GABARAPL2, PTPMT1, S100A11, GJA1, SMC3, ASRGL1, ATP5F1B, TMBIM1, UTP18, AKAP9, NIFK, COG2,
FEM1B, MICAL2, CSF1, CCNL2, KLF4, ZC3H18, CYFIP1, RUFY3, LEMD3, PGAP4, LRRC8A, NDUFB8, IFNAR2, VSIG10, APPL1, N4BP3, RAP1A, MIRLET7I, UROD, SAMM50, MBTPS1, TMX2, TTC19, CUL5, SNORA17B,
SPG7, HECTD1, ERP44, USHBP1, LAMTOR3, R3HDM2, EXOSC10, SMG7, LMTK2, TM2D2, COQ5, RARS1, CNOT12, NUDT5, BPNT2, GCLC, EIF4A2, HUS1B, NARS1, LRPAP1, LAMB2, POLR1C, CFAP20, CPSF6, CHM,
HDAC5, AGO2, CHD8, ERCC2, LRCH3, SLC30A7, API5, MLH1, ZNF519, RIPK2, SERPINB6, MLKL, RPL17, AGFG1, TAF9, PDE6D, MRPL39, JAK1, RNF157, GNL3, FMR1, PSMD9, MCL1, TRIM26, PTPRM,
PEX19, FAM220A, SNORA7A, YARS2, MAP7D1, PLN, RPL37A, MDM2, FIS1, GSK3B, CLTB, NSD2, ZNF746, FTL, SIRT2, PCNX1, RBSN, COMMD1, USP4, TCTA, SNRNP48, MYL6, ZBTB6, ARF1, RETREG3,
NBEA, STK38, EIF3D, UBE2D1, ZNF613, SPATA2, CYRIA, ZYX, ATP5MF, WDFY1, ABLIM1, KITLG, ATP6V0E1, MIR718, CDC23, SLC25A21, ACADL, TNRC6A, ZSCAN12, RALGAPB, DNAAF1, MYEF2, AGAP3, WARS1, PRPF18,
GNA12, ERF, ST3GAL2, NGDN, MAX, CRLF3, MAT2A, HECTD3, LTAP1, KCMF1, NFKB1, TMEM184B, WWP1, ZMIZ1, GGPS1, VPS35L, GUCD1, SLC61A1, BRPF1, MAD1L1, RAB9A, TPMT, CDH5, RPL32, FBXO42,
AFAP1, SOX4, CEP19, B3GALT2, TEX10, MBIP, PSD3, MSANTD4, RMI1, SIDT2, CNOT6, MIR484, MCRS1, RAB12, ZBTB48, DYNC1I2, FAM13B, SECISBP2, TMEM167B, BECN1, RPS7, BAX, NELFCD, TAF13, PGAM1,
ARL1, KDM4D, MZT1, HERC3, C5orf34, RAB5A, RMDN1, MIR761, FUBP1, MITD1, PLPP7, ZFR, PIM1, UCHL3, NOB1, RAB1A, MAN2B1, NNAT, RPS19, MIB1, CEACAM1, E2F6, C6orf62, GPANK1, CST3,
IFIH1, FMNL3, SURF4, SLC35D4, CLPTM1L, AMD1, CHIC2, LCOR, NFKBIA, SLC35D1, FKBP9, SNHG4, ZNF24, GALNT4, SLU7, AP2B1, SYNJ2BP, PDCD2L, ENSA, NDUFB5, UQCRH, UBAP2L, DMXL1, C1QTNF5, RANBP6,
SMAD1, KIAA0930, RBBP4, ASXL1, PXDC1, SNX4, FABP4, MIR345, STAG1, RTCA, SRRM1, TIMM23, TMOD3, NFU1, CHMP7, ZFAND3, PDCD10, ACSF3, SMIM3, AMMECR1, ADAT3, NPRL3, STXBP5, ACTR10, ARL8B,
PAPOLA, NFIB, DGCR2, CHCHD7, PPIL4, PARP11, YIF1B, DGUOK, DTL, MIR340, DBR1, DPYSL2, RPS13, HDAC2, SLC11A2, COQ3, DHX29, PPP1R27, CIAPIN1, RARS2, USF3, FKRP, NMRK1, RERE, ATP5PB,
USP34, FGD6, PTPN1, NCAPH2, LXN, TMEM185A, GTF2A2, MGAT4A, EFNB1, SENP5, MIR744, NIT2, ECPAS, VAPA, DOCK7, KHDRBS1, C12orf60, PGK1, RBM27, FRYL, VGLL4, RANBP9, ZNF777, ECSCR, ZNF445,
PLCB4, ALDH6A1, LRP12, SLC31A2, HABP4, ABCC1, SEC61B, TMEM33, NCKAP5L, ALDH7A1, EIF3A, DGKQ, PARL, AGTRAP, SUPT16H, AP4E1, SLK, MCAT, CBX1, VAMP5, SPPL3, KCTD20, SAR1A, RHEB, TMEM134,
LGR4, PCIF1, LRRC41, CNPY3, RBM18, BLTP3B, UFC1, ARHGEF10, TBC1D15, CAMK2G, CFAP119, THOC2, CHSY1, BRAF, LYRM4, DCAF15, PARVB, OPTN, DDX19A, CLPTM1, PCDHGB1, URB2, FAM133B, TEN1, ABL2,
FAM174B, TRIAP1, ZWINT, XYLT2, GATAD2A, PLAGL2, CRYBG3, DNALI1, STT3A, DELE1, TRIO, RBM5, DXO, QKI, TXNL1, COPS2, METTL3, HDHD5, EPAS1, SLC4A2, SRSF2, OGFR, EIF1AD, ARHGAP32, BTF3,
YIPF4, RAPGEF6, SULT1A1, DNAJA2, ZNF623, PPP1R12B, POLR2B, CYTH3, PEX1, STK4, NOCT, ATN1, BIRC2, NCOA4, MPDZ, TMEM131L, GABARAP, BANF1, PFDN2, SNAP29, GOLGA4, ADO, DPF2, TUBD1, EARS2,
MAGI3, FOXO1, HEXIM2, XPO6, JMJD8, CEP350, FBXO10, KDM5B, PATL1, KCTD2, MIR103A1, TDRP, NOA1, GPX4, AP1M1, CEP68, SIRT3, HIKESHI, DDIT4, POLDIP3, DLST, PRPF8, SEC61A1, USP22, CHERP,
TFIP11, LAMA4, RFNG, PRP4K, TMEM165, LMAN2, CEP295NL, EIF2B2, ATRN, NDUFC2, COA8, PSMC1, RIPOR1, UBA5, MAP1S, PLEKHM1, LGALS9, DUSP6, ZSWIM7, FAM114A2, ADGRL2, EXOSC3, GRSF1, PIK3CA, MTA1,
EIF3I, SURF2, SF3B3, UBC, ALKBH1, ABHD17B, ZBTB3, LMNB1, STXBP4, SHISA5, SMNDC1, BLTP3A, MKNK2, NDUFB3, GOLT1B, RUFY2, TXLNA, COX20, USP38, BLMH, BLCAP, UQCRC2, LDB2, AIP, SNORA74A,
KIF20A, USF1, SNX2, TMEM186, PRKACA, SH3BP5, TWIST1, SUGT1, SLC12A4, RFC2, CERS2, GFOD2, ALKBH3, WWC2, NIPSNAP2, GATM, ACAD8, MAPK7, NDUFAB1, SPECC1L, ACTN4, CNOT8, ZFP36L1, SART3, CCDC77,
ICMT, MYADM, RAB8A, FAM199X, DEPP1, EIF4A3, DERL1, SUCLG1, RHOQ, MPI, SNRPB, CDCA4, PLEKHG2, IRGM, CCNI, DUS1L, BNIP3L, GALK2, SLIRP, ZDHHC7, GCN1, UBE3B, LASP1, MYLIP, LHFPL6,
PSMD7, NIPA2, MRPL27, LARP4B, KLHDC8B, IMPDH2, PKD1, IRAK1, BTG2, DNM2, FARS2, CDC42, MIR30A, SLC49A4, RNF7, RTCB, PNISR, ROBO4, SCAMP4, VPS37A, C6orf120, RNF10, FCGRT, C11orf68, IFNAR1,
NBEAL1, ARPC2, RYK, ANKRD17, TM2D1, SAMTOR, FAF2, PIAS1, TRIM33, SUMO3, UBE2O, TNKS2, ITPRIPL1, MINDY2, NUB1, RFLNB, TMX3, FOXJ3, UBE3C, TUT1, RSL24D1, TET2, VPS36, BRMS1L, CTTN,
FAM53C, CDC42SE1, PRDX6, FAN1, MIR155, TUBGCP3, MIR24-2, GPR107, VAMP2, ZNHIT3, ZYG11B, SDHC, PLEKHG5, REPS1, DNAJC9, IRF2BP1, KCTD6, ZMIZ2, MGRN1, NDUFV2, RFC1, PEX2, GTF2F2, COQ9, SPTBN1,
TEX2, POFUT1, SCARB2, RHOG, KLHL26, AFTPH, PPP1R15B, ATPAF1, ANKRD33B, PRKCI, WASHC4, CITED2, MAML2, DPP8, CTSL, MXD1, MBTD1, PEF1, CAND2, PHF14, ALG10B, MORN1, NASP, FEZ2, C19orf53,
MIR181D, VPS9D1, STUB1, NUFIP2, KLHL11, AGO4, PCBP4, SNX8, YME1L1, MRPL18, GCH1, PRKAA1, ARHGEF12, NAA38, ATP6V0A1, SIK1, COX6C, ORMDL2, UQCC1, LATS1, DYRK2, NUDT13, USP30, DNAJC7, ZNF207,
PCP4L1, PLCD3, BZW2, LIMS2, PRCC, RDX, TAX1BP3, PLAA, ADIPOR1, ZNF644, AREL1, HELZ, MIR568, ZFYVE27, OBSCN, SKP1, KMT2A, CSNK1A1, PSMD1, DFFA, PLPBP, CASZ1, DIP2A, CLIP1, CBFA2T2,
KDM5C, DNAJB4, PFDN1, SLC35A3, WBP11, SNORD103C, ATP5PD, SNAI2, TP53BP1, TPM1, UQCRB, COP1, KDM1B

Gene list: H3K79me2_heart_mm9_1
